mitochondrial RNA modification
Xenopus tropicalis, Gene Ontology annotations

Any RNA modification that takes place in mitochondrion.

Identifier: GO:1900864
Parent terms: is a mitochondrial RNA metabolic process; is a RNA modification
Child terms with annotated genes: mitochondrial tRNA modification (5)
Aspect: biological process
Evidence codes: IEA electronic annotation

Genes annotated directly (1):
- rpusd4 (RNA pseudouridylate synthase domain containing 4): acts upstream of or within, IEA

Further genes annotated to more specific terms (5):
trmu gtpbp3 trmt5 cdk5rap1 mto1
